# Fat-mast Cell

Organism: Homo sapiens
Source: Enrichr library Tabula Sapiens
Set type: marker genes of a cell type
Resource: https://tabula-sapiens-portal.ds.czbiohub.org/

Genes (97):
- ALOX5AP (arachidonate 5-lipoxygenase activating protein)
- AREG (amphiregulin)
- ATP5F1E (ATP synthase F1 subunit epsilon)
- B2M (beta-2-microglobulin)
- CALM1 (calmodulin 1)
- DNAJA1 (DnaJ heat shock protein family (Hsp40) member A1)
- DNAJB1 (DnaJ heat shock protein family (Hsp40) member B1)
- DUSP2 (dual specificity phosphatase 2)
- EEF1A1 (eukaryotic translation elongation factor 1 alpha 1)
- EIF1 (eukaryotic translation initiation factor 1)
- FOS (Fos proto-oncogene, AP-1 transcription factor subunit)
- FOSB (FosB proto-oncogene, AP-1 transcription factor subunit)
- FTH1 (ferritin heavy chain 1)
- FTL (ferritin light chain)
- H3-3B (H3.3 histone B)
- HLA-B (major histocompatibility complex, class I, B)
- HSP90AA1 (heat shock protein 90 alpha family class A member 1)
- HSP90AB1 (heat shock protein 90 alpha family class B member 1)
- IER2 (immediate early response 2)
- JUND (JunD proto-oncogene, AP-1 transcription factor subunit)
- KLF6 (KLF transcription factor 6)
- LMNA (lamin A/C)
- MT-ATP6 (mitochondrially encoded ATP synthase 6)
- MT-CO1 (mitochondrially encoded cytochrome c oxidase I)
- MT-CO2 (mitochondrially encoded cytochrome c oxidase II)
- MT-CO3 (mitochondrially encoded cytochrome c oxidase III)
- MT-CYB (mitochondrially encoded cytochrome b)
- MT-ND1 (mitochondrially encoded NADH dehydrogenase 1)
- MT-ND2 (mitochondrially encoded NADH dehydrogenase 2)
- MT-ND3 (mitochondrially encoded NADH dehydrogenase 3)
- MT-ND4 (mitochondrially encoded NADH dehydrogenase 4)
- MT-ND5 (mitochondrially encoded NADH dehydrogenase 5)
- NFKBIA (NFKB inhibitor alpha)
- NKG7 (natural killer cell granule protein 7)
- PTMA (prothymosin alpha)
- RPL11 (ribosomal protein L11)
- RPL12 (ribosomal protein L12)
- RPL15 (ribosomal protein L15)
- RPL18 (ribosomal protein L18)
- RPL18A (ribosomal protein L18a)
- RPL19 (ribosomal protein L19)
- RPL21 (ribosomal protein L21)
- RPL22 (ribosomal protein L22)
- RPL23A (ribosomal protein L23a)
- RPL26 (ribosomal protein L26)
- RPL27A (ribosomal protein L27a)
- RPL28 (ribosomal protein L28)
- RPL30 (ribosomal protein L30)
- RPL32 (ribosomal protein L32)
- RPL34 (ribosomal protein L34)
- RPL35A (ribosomal protein L35a)
- RPL36 (ribosomal protein L36)
- RPL37 (ribosomal protein L37)
- RPL37A (ribosomal protein L37a)
- RPL39 (ribosomal protein L39)
- RPL41 (ribosomal protein L41)
- RPL5 (ribosomal protein L5)
- RPL6 (ribosomal protein L6)
- RPL7A (ribosomal protein L7a)
- RPL8 (ribosomal protein L8)
- RPL9 (ribosomal protein L9)
- RPLP1 (ribosomal protein lateral stalk subunit P1)
- RPLP2 (ribosomal protein lateral stalk subunit P2)
- RPS11 (ribosomal protein S11)
- RPS14 (ribosomal protein S14)
- RPS15 (ribosomal protein S15)
- RPS15A (ribosomal protein S15a)
- RPS16 (ribosomal protein S16)
- RPS18 (ribosomal protein S18)
- RPS19 (ribosomal protein S19)
- RPS2 (ribosomal protein S2)
- RPS20 (ribosomal protein S20)
- RPS21 (ribosomal protein S21)
- RPS23 (ribosomal protein S23)
- RPS24 (ribosomal protein S24)
- RPS25 (ribosomal protein S25)
- RPS26 (ribosomal protein S26)
- RPS27 (ribosomal protein S27)
- RPS27A (ribosomal protein S27a)
- RPS28 (ribosomal protein S28)
- RPS29 (ribosomal protein S29)
- RPS4X (ribosomal protein S4 X-linked)
- RPS5 (ribosomal protein S5)
- RPS6 (ribosomal protein S6)
- RPS7 (ribosomal protein S7)
- RPS8 (ribosomal protein S8)
- S100A4 (S100 calcium binding protein A4)
- S100A6 (S100 calcium binding protein A6)
- SRGN (serglycin)
- TMSB10 (thymosin beta 10)
- TMSB4X (thymosin beta 4 X-linked)
- TNFAIP3 (TNF alpha induced protein 3)
- TPSAB1 (tryptase alpha/beta 1)
- TPT1 (tumor protein, translationally-controlled 1)
- UBA52 (ubiquitin A-52 residue ribosomal protein fusion product 1)
- VIM (vimentin)
- YWHAZ (tyrosine 3-monooxygenase/tryptophan 5-monooxygenase activation protein zeta)
